# TTC3

Organism: Homo sapiens
Source: miEAA, miRTarBase mature

microRNAs (5):
hsa-miR-130b-5p hsa-miR-27a-3p hsa-miR-27b-3p hsa-miR-335-5p hsa-miR-877-3p
